Organism: Homo sapiens
Source: Harmonizome dataset Kinase Library Tyrosine Kinome Atlas
Set type: kinase
Association: substrate-kinase associations from high-thorughput and low-thoroughput phosphoproteomics data
Measurement: protein expression by mass spectrometry

Genes (100):
- SEC14L3 (SEC14 like lipid binding 3)
- SEC14L2 (SEC14 like lipid binding 2)
- MRPS27 (mitochondrial ribosomal protein S27)
- ALOX5 (arachidonate 5-lipoxygenase)
- EIF3I (eukaryotic translation initiation factor 3 subunit I)
- LSM14B (LSM family member 14B)
- LRBA (LPS responsive beige-like anchor protein)
- EIF1 (eukaryotic translation initiation factor 1)
- EIF1B (eukaryotic translation initiation factor 1B)
- NDUFS6 (NADH:ubiquinone oxidoreductase subunit S6)
- RTN4 (reticulon 4)
- PM20D2 (peptidase M20 domain containing 2)
- PWP2 (PWP2 small subunit processome component)
- N4BP3 (NEDD4 binding protein 3)
- UMPS (uridine monophosphate synthetase)
- ZNF169 (zinc finger protein 169)
- PSMB4 (proteasome 20S subunit beta 4)
- FDFT1 (farnesyl-diphosphate farnesyltransferase 1)
- ARHGEF15 (Rho guanine nucleotide exchange factor 15)
- LURAP1L (leucine rich adaptor protein 1 like)
- SIPA1L1 (signal induced proliferation associated 1 like 1)
- PTPN7 (protein tyrosine phosphatase non-receptor type 7)
- IRS4 (insulin receptor substrate 4)
- SH2D3C (SH2 domain containing 3C)
- CCT8 (chaperonin containing TCP1 subunit 8)
- CHRM2 (cholinergic receptor muscarinic 2)
- EML4 (EMAP like 4)
- CNOT9 (CCR4-NOT transcription complex subunit 9)
- ARHGEF40 (Rho guanine nucleotide exchange factor 40)
- NAALADL2 (N-acetylated alpha-linked acidic dipeptidase like 2)
- MCC (MCC regulator of Wnt signaling pathway)
- CD300LB (CD300 molecule like family member b)
- TRPV2 (transient receptor potential cation channel subfamily V member 2)
- TLK1 (tousled like kinase 1)
- CEP170B (centrosomal protein 170B)
- NYAP2 (neuronal tyrosine-phosphorylated phosphoinositide-3-kinase adaptor 2)
- DLG3 (discs large MAGUK scaffold protein 3)
- SH2D1B (SH2 domain containing 1B)
- SHROOM1 (shroom family member 1)
- ARHGAP30 (Rho GTPase activating protein 30)
- TRIOBP (TRIO and F-actin binding protein)
- PPBP (pro-platelet basic protein)
- MAT2A (methionine adenosyltransferase 2A)
- KCNB1 (potassium voltage-gated channel subfamily B member 1)
- LRRK1 (leucine rich repeat kinase 1)
- HDAC6 (histone deacetylase 6)
- CHD2 (chromodomain helicase DNA binding protein 2)
- CHN2 (chimerin 2)
- ZCCHC3 (zinc finger CCHC-type containing 3)
- PDCD5 (programmed cell death 5)
- KCNJ2 (potassium inwardly rectifying channel subfamily J member 2)
- FKBP5 (FKBP prolyl isomerase 5)
- TLK2 (tousled like kinase 2)
- PPP2R5E (protein phosphatase 2 regulatory subunit B'epsilon)
- ARAP3 (ArfGAP with RhoGAP domain, ankyrin repeat and PH domain 3)
- SIGLEC10 (sialic acid binding Ig like lectin 10)
- PLPPR4 (phospholipid phosphatase related 4)
- TRPC6 (transient receptor potential cation channel subfamily C member 6)
- DAB1 (DAB adaptor protein 1)
- OPHN1 (oligophrenin 1)
- KCTD12 (potassium channel tetramerization domain containing 12)
- HAVCR1 (hepatitis A virus cellular receptor 1)
- PARD6B (par-6 family cell polarity regulator beta)
- DDIAS (DNA damage induced apoptosis suppressor)
- CORO1C (coronin 1C)
- PHLDB3 (pleckstrin homology like domain family B member 3)
- CHRNB1 (cholinergic receptor nicotinic beta 1 subunit)
- CHAF1B (chromatin assembly factor 1 subunit B)
- PLS3 (plastin 3)
- PTBP3 (polypyrimidine tract binding protein 3)
- MAK (male germ cell associated kinase)
- LIFR (LIF receptor subunit alpha)
- CLEC12B (C-type lectin domain family 12 member B)
- GPATCH11 (G-patch domain containing 11)
- EPM2AIP1 (EPM2A interacting protein 1)
- ABCC2 (ATP binding cassette subfamily C member 2)
- SMG8 (SMG8 nonsense mediated mRNA decay factor)
- USP31 (ubiquitin specific peptidase 31)
- ARHGEF16 (Rho guanine nucleotide exchange factor 16)
- SLC12A5 (solute carrier family 12 member 5)
- THRB (thyroid hormone receptor beta)
- IL7R (interleukin 7 receptor)
- GCSAML (germinal center associated signaling and motility like)
- RALGPS2 (Ral GEF with PH domain and SH3 binding motif 2)
- MAPK6 (mitogen-activated protein kinase 6)
- C1orf210 (chromosome 1 open reading frame 210)
- THEMIS2 (thymocyte selection associated family member 2)
- KTN1 (kinectin 1)
- MND1 (meiotic nuclear divisions 1)
- ESYT2 (extended synaptotagmin 2)
- NIPSNAP1 (nipsnap homolog 1)
- SLITRK6 (SLIT and NTRK like family member 6)
- COPB2 (coat protein complex I subunit beta 2)
- MEMO1 (mediator of cell motility 1)
- PPP2CA (protein phosphatase 2 catalytic subunit alpha)
- TIGIT (T cell immunoreceptor with Ig and ITIM domains)
- KCNJ4 (potassium inwardly rectifying channel subfamily J member 4)
- F5 (coagulation factor V)
- CKAP4 (cytoskeleton associated protein 4)
- NUMA1 (nuclear mitotic apparatus protein 1)

Set: KIT
v-kit Hardy-Zuckerman 4 feline sarcoma viral oncogene homolog. This gene encodes the human homolog of the proto-oncogene c-kit. C-kit was first identified as the cellular homolog of the feline sarcoma viral oncogene v-kit. This protein is a type 3 transmembrane receptor for MGF (mast cell growth factor, also known as stem cell factor). Mutations in this gene are associated with gastrointestinal stromal tumors, mast cell disease, acute myelogenous lukemia, and piebaldism. Multiple transcript variants encoding different isoforms have been found for this gene. [provided by RefSeq, Jul 2008] (NCBI Entrez Gene Database, 3815)
